# GOBP_REGULATION_OF_NEURONAL_SYNAPTIC_PLASTICITY

Organism: Homo sapiens
Source: MSigDB 2026.2.Hs, GO biological process

regulation of neuronal synaptic plasticity

Members (51):
ACP4, APOE, APP, ARC, CAMK2A, CAMK2B, CAMK2D, CAMK2G, CHRD, CLN3, DBN1, DLG4, DRD2, EPHB2, FMR1, FXR1, FXR2, GRIK2, GRIN1, GRIN2A, GRIN2B, GRIN2C, GRIN2D, GRM5, JPH3,
KIT, MCTP1, NCDN, NETO1, NEURL1, NOG, NPTN, NSMF, PPFIA3, RAB11A, RAB3A, RAB3GAP1, RAB5A, RAB8A, SHANK3, SHISA6, SHISA8, SHISA9, SLC4A10, SLC8A2, SYNGR1, SYNPO, SYP, SYT4, VGF,
ZDHHC2

Exact source: GO:0048168
